regulation of defense response to virus
Mus musculus, Gene Ontology annotations

Any process that modulates the frequency, rate or extent of the antiviral response of a cell or organism.

Identifier: GO:0050688
Synonyms: regulation of antiviral response
Parent terms: is a regulation of response to biotic stimulus; is a regulation of defense response; is a regulation of response to external stimulus
Regulates: regulates defense response to virus
Child terms with annotated genes: negative regulation of defense response to virus (20); regulation of defense response to virus by host (47)
Aspect: biological process
Evidence codes: IBA biological aspect of ancestor; IEA electronic annotation; IGI genetic interaction; IMP mutant phenotype; ISO sequence orthology; ISS sequence or structural similarity

Genes annotated directly (9):
- Traf3 (TNF receptor-associated factor 3): involved in, IMP PMID:16306937; IEA
- Elmod2 (ELMO/CED-12 domain containing 2): involved in, ISS; IBA; IEA; ISO
- Gbp4 (guanylate binding protein 4): acts upstream of or within, IMP PMID:22095711
- Apobec3 (apolipoprotein B mRNA editing enzyme, catalytic polypeptide 3): acts upstream of or within, IMP PMID:293683
- Spn (sialophorin): acts upstream of or within, IMP PMID:7566153
- Zmpste24 (zinc metallopeptidase, STE24): acts upstream of or within, IMP PMID:28246125; ISO PMID:28246125 | involved in, IEA
- Herc6 (hect domain and RLD 6): involved in, IMP PMID:40184173
- Cd37 (CD37 antigen): acts upstream of or within, IGI with Tspan32 PMID:20709950
- Tspan32 (tetraspanin 32): acts upstream of or within, IGI with Cd37 PMID:20709950

Further genes annotated to more specific terms (64):
- Aim2 (absent in melanoma 2)
- Atg12 (autophagy related 12)
- Atg5 (autophagy related 5)
- C1qbp (complement component 1, q subcomponent binding protein)
- Ccl5 (C-C motif chemokine ligand 5)
- Cgas (cyclic GMP-AMP synthase)
- Dhx9 (DExH-box helicase 9)
- Dtx3l (deltex 3-like, E3 ubiquitin ligase)
- Eif2ak4 (eukaryotic translation initiation factor 2 alpha kinase 4)
- Ercc6 (excision repair cross-complementing rodent repair deficiency, complementation group 6)
- Fgl2 (fibrinogen-like protein 2)
- Foxp3 (forkhead box P3)
- Hsp90aa1 (heat shock protein 90, alpha (cytosolic), class A member 1)
- Htra1 (HtrA serine peptidase 1)
- Ifna1 (interferon alpha 1)
- Ifng (interferon gamma)
- Ifnlr1 (interferon lambda receptor 1)
- Ift54 (intraflagellar transport 54)
- Igtp (interferon gamma induced GTPase)
- Il12b (interleukin 12b)
- Il12rb1 (interleukin 12 receptor, beta 1)
- Il15 (interleukin 15)
- Il1b (interleukin 1 beta)
- Il23a (interleukin 23, alpha subunit p19)
- Il23r (interleukin 23 receptor)
- Il27 (interleukin 27)
- Il4 (interleukin 4)
- Ilrun (inflammation and lipid regulator with UBA-like and NBR1-like domains)
- Irgm1 (immunity-related GTPase family M member 1)
- Irgm2 (immunity-related GTPase family M member 2)
- Itch (itchy, E3 ubiquitin protein ligase)
- Mavs (mitochondrial antiviral signaling protein)
- Mmp12 (matrix metallopeptidase 12)
- Mul1 (mitochondrial ubiquitin ligase activator of NFKB 1)
- Nt5c2 (5'-nucleotidase, cytosolic II)
- Parp9 (poly (ADP-ribose) polymerase family, member 9)
- Pbld1 (phenazine biosynthesis-like protein domain containing 1)
- Pbld2 (phenazine biosynthesis-like protein domain containing 2)
- Pcbp2 (poly(rC) binding protein 2)
- Pml (promyelocytic leukemia)
- Ppm1b (protein phosphatase 1B, magnesium dependent, beta isoform)
- Pqbp1 (polyglutamine binding protein 1)
- Ptpn22 (protein tyrosine phosphatase, non-receptor type 22 (lymphoid))
- Pycard (PYD and CARD domain containing)
- Rigi (RNA sensor RIG-I)
- Rnf216 (ring finger protein 216)
- Rnf26 (ring finger protein 26)
- Rnf26rt (ring finger protein 26, retrotransposed)
- Selenok (selenoprotein K)
- Sin3a (SIN3 transcription regulator family member A)
- Stat1 (signal transducer and activator of transcription 1)
- Sting1 (stimulator of interferon response cGAMP interactor 1)
- Tarbp2 (TARBP2, RISC loading complex RNA binding subunit)
- Tomm70a (translocase of outer mitochondrial membrane 70A)
- Traf3ip2 (TRAF3 interacting protein 2)
- Treml4 (triggering receptor expressed on myeloid cells-like 4)
- Trim38 (tripartite motif-containing 38)
- Trim44 (tripartite motif-containing 44)
- Trim6 (tripartite motif-containing 6)
- Usp17le (ubiquitin specific peptidase 17-like E)
- Zc3h12a (zinc finger CCCH type containing 12A)
- Zc3hav1 (zinc finger CCCH type, antiviral 1)
- Zdhhc1 (zinc finger, DHHC domain containing 1)
- Zdhhc11 (zinc finger, DHHC domain containing 11)
